Organism: Drosophila melanogaster
Source: FlyEnrichr library GO Biological Process GeneRIF Predicted zscore
Set type: genes predicted for the term from their co-expression with genes already linked to it

Genes (91):
- Kdm4B (Lysine demethylase 4B)
- smg (smaug)
- lilli (lilliputian)
- H (Hairless)
- Tlk (Tousled-like kinase)
- app (approximated)
- pHCl-1 (pH-sensitive chloride channel 1)
- nej (nejire)
- BicD (Bicaudal D)
- ctp (cut up)
- RhoGAPp190 (Rho GTPase activating protein p190)
- mei-P26 (meiotic P26)
- g (garnet)
- sr (stripe)
- pre-mod(mdg4)-AD (pre-mod(mdg4)-AD)
- jvl (javelin-like)
- wdb (widerborst)
- chn (charlatan)
- 2mit (2mit)
- Hip14 (Huntingtin-interacting protein 14)
- mask (multiple ankyrin repeats single KH domain)
- spen (split ends)
- Plc21C (Phospholipase C at 21C)
- Cbl (Cbl proto-oncogene)
- Tob (Transducer of ERBB2)
- PDZ-GEF (PDZ domain-containing guanine nucleotide exchange factor)
- cno (canoe)
- Mrtf (Myocardin-related transcription factor)
- CHES-1-like (Checkpoint suppressor 1-like)
- mnb (minibrain)
- gish (gilgamesh)
- dlg1 (discs large 1)
- lola (longitudinals lacking)
- rdgB (retinal degeneration B)
- rut (rutabaga)
- seq (sequoia)
- Gug (Grunge)
- jeb (jelly belly)
- Hr38 (Hormone receptor-like in 38)
- mahe (maheshvara)
- Afti (Aftiphilin)
- Dop1R2 (Dopamine 1-like receptor 2)
- Pka-C1 (Protein kinase, cAMP-dependent, catalytic subunit 1)
- Ten-a (Tenascin accessory)
- bun (bunched)
- Pten (Phosphatase and tensin homolog)
- Galphao (G protein alpha subunit o)
- Set8 (SET domain containing 8)
- fzr (fizzy-related)
- Gfrl (Glial cell line-derived neurotrophic family receptor-like)
- Dop1R1 (Dopamine 1-like receptor 1)
- Nf1 (Neurofibromin 1)
- chif (chiffon)
- JIL-1 (JIL-1 kinase)
- Nlg3 (Neuroligin 3)
- Sema1a (Semaphorin 1a)
- ADD1 (ADD domain-containing protein 1)
- Unr (Upstream of N-ras)
- Topors (Topoisomerase I-interacting protein)
- brat (brain tumor)
- Atg1 (Autophagy-related 1)
- E(bx) (Enhancer of bithorax)
- Tao (Tao)
- dco (discs overgrown)
- Sirt1 (Sirtuin 1)
- east (enhanced adult sensory threshold)
- AGO1 (Argonaute-1)
- pum (pumilio)
- Ae2 (Anion exchanger 2)
- skd (skuld)
- Nup153 (Nucleoporin 153kD)
- Jarid2 (Jumonji, AT rich interactive domain 2)
- fuss (fussel)
- inaE (inactivation no afterpotential E)
- Crtc (CREB-regulated transcription coactivator)
- Lrrk (Leucine-rich repeat kinase)
- Octalpha2R (alpha2-adrenergic-like octopamine receptor)
- Kdm5 (Lysine demethylase 5)
- Ubr3 (Ubr3 ubiquitin ligase)
- fs(1)h (female sterile (1) homeotic)
- kis (kismet)
- tow (target of wingless)
- rno (rhinoceros)
- Lar (Leukocyte-antigen-related-like)
- Pc (Polycomb)
- osa (osa)
- eIF4EHP (eukaryotic translation initiation factor 4E homologous protein)
- Alk (Anaplastic lymphoma kinase)
- zld (zelda)
- Sxl (Sex lethal)
- DIP2 (DISCO Interacting Protein 2)

Gene list: cellular response to ethanol (GO:0071361)
